GPBP1 (GC-rich promoter binding protein 1)
Homo sapiens, ChEA3 tissue library, colon

Content: genes co-expressed with the factor in samples of this tissue

Co-expressed genes (300):
RLF, EIF3E, PPP4R2, RSL24D1, RPS3A, MORC3, AASDH, PPIL4, SMU1, EIF4B, EPC2, RLIM, CHD1, ZNF184, RPL6, SIRT1, RBM27, CEP57, MARCHF7, RNMT, RPS15A, FOXN2, RPS27A, PPP6R3, PCF11,
EIF2A, TIFA, ZNF24, RPS18, UBA6, BCLAF1, CEP192, RPS23, RPL5, CEP120, BRAF, WAPL, RPL26, TFAM, PSMC6, AMD1, RPS24, TAF4B, MLH3, RPL31, ARPP19, KDM3A, ATG14, CNBP, DNA2,
TBK1, MIOS, FNIP1, SLC25A36, RPL7, ZCCHC7, ZNF644, ZNF204P, BAZ1A, THAP12, WTAP, G3BP2, TENT4B, FASTKD2, RAPGEF6, SLC18B1, OSBPL8, ZC3H11A, KBTBD2, RPL4, ZBTB11, RPS6, TMEM64, RANBP2, RRN3,
CDK7, USPL1, EIF4BP7, DDX50, CCNT1, SMARCAD1, TRIM33, ZBTB41, RBAK, HS2ST1, ZNF92, CDK19, HSF2, RPS7, SBNO1, ABCA11P, YME1L1, MEX3C, CLPX, TPT1, PDS5A, VPS41, DCPH1, DNM1L, RPL15,
AHCTF1, GATC, MOB1B, NAB1, BTAF1, RP11-355O1.7, IQCB1, PRKCI, KLHL15, EEF1A1P4, THOC1, TTC3, SENP6, DYRK1A, DDX3X, ZMYM5, RSBN1, USP1, FBXO33, DIS3, RPL39, H2AZ2, TASOR, RFC1, LRPPRC,
RP11-723O4.6, PMS2P6, RPS25, MOB1A, HNRNPH1, PPP4R3A, FAM76B, POLR2B, ZMYM1, CDK13, RPL9, CAND1, FAM133B, SP3, TNKS2, PURB, MAP3K7, EML5, PLLP, FANCM, RAD17, BIRC2, CCNB1IP1, TFRC, TRAPPC13,
CPNE3, ZNF12, RPL35A, ACAP2, RPL32P29, AC125232.1, SF3B1, MED13, TMEM38B, ANKIB1, NIPA1, ZNF146, YTHDC1, SLC7A6, TRIT1, PPP1CC, RP11-728K20.1, OFD1, TOMM20, NFXL1, ZNF443, CCSAP, PPA1, POLR2M, ARHGAP5,
CDC40, RPS17, SETX, STAG1, MATR3, UBE2D3, RYK, EEF1B2, REV1, USP12, NUP153, TRMT61B, STOX1, UBR1, POLR1F, PIKFYVE, PLEKHF2, DNAJA1, DCTN4, PMS2P3, ZNF770, RYBP, RBM39, ESYT2, OTUD3,
UHMK1, PALS2, RMP64, INTS2, BNIP2, TOMM70, RALGPS2, ACTR6, SAR1A, CH17-264B6.4, ZFP1, TYW1, NUP133, GABPA, RPSAP61, RSL1D1, GAS2L3, KIAA1143, GTF3C3, RP11-1035H13.3, NUP58, RPS6KB1, SOCS7, ZFAND1, USP16,
FBXL3, TRAPPC8, PPP2R5C, MTREX, ZNF776, XPO1, ATAD1, TRIM23, SLC19A2, TIGD3, APPL1, THOC2, CRKL, ZNF263, PAPOLA, ZFP62, PIK3C2A, SUCO, MAN1A2, RBM12, DDX21, CEBPZ, ZFX, COPS2, EEF1A1,
HECTD1, TXLNG, PLEKHA8, COPB1, MIS18BP1, WDR36, EIF3L, SNRNP48, GNPDA2, FBXO28, RPL37, SUPV3L1, PUM1, MATCAP2, NOC3L, NUP50, EEF1A1P9, SNX25, RPL4P6, RLIG1, ZNF165, TGS1, RPL17P22, TOP2B, RIMBP3C,
MAP3K2, EXOC5, UBXN7, RP11-256K7.1, CUL3, ZNF138, RPL24, INO80, ZZZ3, IARS2, TMED8, ZNF680, VMA21, NKRF, AP1G1, SMC3, DENND5B, FAM117B, TOPORS, RIF1, SMARCA5, YEATS4, RPL12, RAD50, SACM1L
